Disease: multiple endocrine neoplasia
Species: Xenopus tropicalis
Database: Alliance of Genome Resources disease annotations
Description: A syndrome that is characterized by tumors in at least two endocrine glands.
Identifier: DOID:3125
Synonyms: ENDOCRINE NEOPLASIA; familial endocrine adenomatoses; familial endocrine adenomatosis; multiple endocrine adenomatoses; multiple endocrine adenomatosis; multiple endocrine adenopathies
Parent terms: is a Multiple Primary Neoplasms; is a Hereditary Neoplastic Syndromes; is a Endocrine Gland Neoplasms
Child terms with annotated genes: multiple endocrine neoplasia type 2A (2); multiple endocrine neoplasia type 4 (1); multiple endocrine neoplasia type 2B (1); multiple endocrine neoplasia type 1 (2)
Evidence codes: IEA electronic annotation

Associated genes (4):
- cdkn1b (cyclin-dependent kinase inhibitor 1B (p27, Kip1)): implicated via orthology, IEA based on Cdkn1b (Rno)
- ghrl (ghrelin): marker via orthology, IEA based on Ghrl (Rno)
- ghsr (growth hormone secretagogue receptor): marker via orthology, IEA based on Ghsr (Rno)
- max (MYC associated factor X): implicated via orthology, IEA based on MAX (Hsa)

Further genes annotated to more specific terms (4):
fgf2 ret men1 prlr
